Organism: Homo sapiens
Source: Enrichr library Rummagene transcription factors
Set type: gene sets mined from supplementary tables of open-access papers
Resource: https://rummagene.com/

Genes (58):
- SLITRK3 (SLIT and NTRK like family member 3)
- NAV3 (neuron navigator 3)
- OR2T29 (olfactory receptor family 2 subfamily T member 29)
- PCDH11Y (protocadherin 11 Y-linked)
- TPTE2 (transmembrane phosphoinositide 3-phosphatase and tensin homolog 2)
- ZNF91 (zinc finger protein 91)
- OR4M2 (olfactory receptor family 4 subfamily M member 2)
- FAM135B (family with sequence similarity 135 member B)
- REG3A (regenerating family member 3 alpha)
- CDH12 (cadherin 12)
- ZNF804B (zinc finger protein 804B)
- LRFN5 (leucine rich repeat and fibronectin type III domain containing 5)
- TTN (titin)
- CNTNAP5 (contactin associated protein family member 5)
- PTEN (phosphatase and tensin homolog)
- CDH10 (cadherin 10)
- ZNF208 (zinc finger protein 208)
- ZNF536 (zinc finger protein 536)
- OR5L2 (olfactory receptor family 5 subfamily L member 2)
- OR5D18 (olfactory receptor family 5 subfamily D member 18)
- CDKN2A (cyclin dependent kinase inhibitor 2A)
- OR4M1 (olfactory receptor family 4 subfamily M member 1)
- ADAMTS12 (ADAM metallopeptidase with thrombospondin type 1 motif 12)
- HCN1 (hyperpolarization activated cyclic nucleotide gated potassium channel 1)
- RYR2 (ryanodine receptor 2)
- COL11A1 (collagen type XI alpha 1 chain)
- KEAP1 (kelch like ECH associated protein 1)
- ZFHX4 (zinc finger homeobox 4)
- ZNF99 (zinc finger protein 99)
- MUC16 (mucin 16, cell surface associated)
- BRINP3 (BMP/retinoic acid inducible neural specific 3)
- OR5L1 (olfactory receptor family 5 subfamily L member 1)
- OR4M2B (olfactory receptor family 4 subfamily M member 2B)
- ZNF107 (zinc finger protein 107)
- OR2T5 (olfactory receptor family 2 subfamily T member 5)
- LRP1B (LDL receptor related protein 1B)
- NFE2L2 (NFE2 like bZIP transcription factor 2)
- MROH2B (maestro heat like repeat family member 2B)
- CSMD3 (CUB and Sushi multiple domains 3)
- ZNF729 (zinc finger protein 729)
- PIK3CA (phosphatidylinositol-4,5-bisphosphate 3-kinase catalytic subunit alpha)
- OR2T4 (olfactory receptor family 2 subfamily T member 4)
- SPHKAP (SPHK1 interactor, AKAP domain containing)
- CSMD1 (CUB and Sushi multiple domains 1)
- ERICH3 (glutamate rich 3)
- PAPPA2 (pappalysin 2)
- TPTE (transmembrane phosphatase with tensin homology)
- REG3G (regenerating family member 3 gamma)
- COL22A1 (collagen type XXII alpha 1 chain)
- LRRC7 (leucine rich repeat containing 7)
- SPTA1 (spectrin alpha, erythrocytic 1)
- SI (sucrase-isomaltase)
- USH2A (usherin)
- OR4C6 (olfactory receptor family 4 subfamily C member 6)
- ZNF880 (zinc finger protein 880)
- ZIC1 (Zic family zinc finger 1)
- PCDH11X (protocadherin 11 X-linked)
- CDH18 (cadherin 18)

Set: PMC3919509-NIHMS471461-supplement-3.xls-Table S1-TP53 TP53
Study: PMC3919509
